GO term: positive regulation of actin filament bundle assembly
Species: Canis lupus familiaris
Database: Gene Ontology annotations
Description: Any process that activates or increases the frequency, rate or extent of the assembly of actin filament bundles.
Identifier: GO:0032233
Synonyms: up regulation of actin filament bundle formation; up-regulation of actin filament bundle formation; upregulation of actin filament bundle formation
Parent terms: is a regulation of actin filament bundle assembly; is a positive regulation of cellular component biogenesis; is a positive regulation of cytoskeleton organization; is a positive regulation of supramolecular fiber organization
Regulates: positively regulates actin filament bundle assembly
Child terms with annotated genes: positive regulation of stress fiber assembly (31)
Aspect: biological process
Evidence codes: IBA biological aspect of ancestor; IEA electronic annotation

Genes annotated directly (3):
- SYNPO (synaptopodin): involved in, IBA; IEA
- SYNPO2 (synaptopodin 2): involved in, IBA; IEA
- SYNPO2L (synaptopodin 2 like): involved in, IBA; IEA

Genes annotated directly: involved in, IEA (11):
A0A8I3N0P9, A0A8I3NXL7, A0A8I3P6S3, LIMA1, LIMK1, LOC106558389, MTSS1, PFN1, PFN2, PFN3, VIL1

Further genes annotated to more specific terms (23):
- ABL1 (ABL proto-oncogene 1, non-receptor tyrosine kinase)
- APOA1 (apolipoprotein A1)
- ARHGEF10 (Rho guanine nucleotide exchange factor 10)
- ARHGEF10L (Rho guanine nucleotide exchange factor 10 like)
- CARMIL1 (capping protein regulator and myosin 1 linker 1)
- CCDC88A (coiled-coil domain containing 88A)
- EPHA1 (EPH receptor A1)
- FERMT2 (FERM domain containing kindlin 2)
- FHOD1 (formin homology 2 domain containing 1)
- FHOD3 (formin homology 2 domain containing 3)
- GPR65 (G protein-coupled receptor 65)
- LIMCH1 (LIM and calponin homology domains 1)
- LPAR1 (lysophosphatidic acid receptor 1)
- MYOC (myocilin)
- NF2 (NF2, moesin-ezrin-radixin like (MERLIN) tumor suppressor)
- PPM1E (protein phosphatase, Mg2+/Mn2+ dependent 1E)
- RAPGEF3 (Rap guanine nucleotide exchange factor 3)
- RGCC (regulator of cell cycle)
- RHOC (ras homolog family member C)
- SERPINF2 (serpin family F member 2)
- SH3PXD2B (SH3 and PX domains 2B)
- TESK1 (testis associated actin remodelling kinase 1)
- TGFB3 (transforming growth factor beta 3)
